# retinal dehydrogenase (NAD+) activity

Organism: Macaca mulatta
Source: Gene Ontology annotations
Aspect: molecular function
Evidence codes: IEA electronic annotation; ISS sequence or structural similarity

Catalysis of the reaction: retinal + NAD+ + H2O = retinoate + NADH. Acts on both 11-trans and 13-cis forms of retinal.

Genes annotated directly (1):
- AKR1C1 (aldo-keto reductase family 1, member C1 (dihydrodiol dehydrogenase 1; 20-alpha (3-alpha)-hydroxysteroid dehydrogenase)): enables, ISS

Genes annotated directly: enables, IEA (6):
LOC711440, LOC106996453, ALDH1A2, AKR1B1, ALDH1B1, ALDH1A3

Identifier: GO:0001758
Parent terms: is a aldehyde dehydrogenase (NAD+) activity
